Carditis
Homo sapiens, DisGeNET, all sources

UMLS: C0869523
Class: Disease or Syndrome

Score 0.3 or more (6):
CRP, IL6, SLC22A3, SLC22A4, SLC22A5, TNF

Score below 0.1, mostly text-mined (7):
DCN, FCN2, IL1RN, IL11, MBL2, TLR2, POSTN
